Disease: monilethrix 2
Species: Mus musculus
Database: Alliance of Genome Resources disease annotations
Description: A hair disease that is characterized by a 'beaded' appearance of affected hairs on microscopy, caused by elliptical nodes of normal thickness alternating with narrow, dystrophic constrictions and that has material basis in heterozygous mutation in the KRT81 gene on chromosome 12q13.
Identifier: DOID:0061152
Synonyms: KRT81-related disorder; MNLIX2
Parent terms: is a monilethrix
Evidence codes: IEA electronic annotation

Associated genes (2):
- Krt87 (keratin 87): implicated via orthology, IEA based on KRT81 (Hsa)
- Krt81 (keratin 81): implicated via orthology, IEA based on KRT81 (Hsa)
